Organism: Macaca mulatta
Source: Gene Ontology annotations
Aspect: molecular function
Evidence codes: IEA electronic annotation

Genes annotated directly: enables, IEA (5):
- TXNRD3 (thioredoxin reductase 3)
- TXNRD2 (thioredoxin reductase 2)
- GSR (glutathione-disulfide reductase)
- TXNRD1 (thioredoxin reductase 1)
- DLD (dihydrolipoamide dehydrogenase)

Further genes annotated to more specific terms (4):
- NXN (nucleoredoxin)
- PGK1 (phosphoglycerate kinase 1)
- SELENOT (selenoprotein T)
- TXNDC17 (thioredoxin domain containing 17)

GO term: oxidoreductase activity, acting on a sulfur group of donors, NAD(P) as acceptor
Catalysis of an oxidation-reduction (redox) reaction in which a sulfur-containing group acts as a hydrogen or electron donor and reduces NAD or NADP.
Identifier: GO:0016668
Synonyms: oxidoreductase activity, acting on NADH or NADPH, disulfide as acceptor; oxidoreductase activity, acting on NADH or NADPH, disulphide as acceptor; oxidoreductase activity, acting on sulphur group of donors, NAD or NADP as acceptor
Parent terms: is a oxidoreductase activity, acting on a sulfur group of donors
Child terms with annotated genes: dihydrolipoyl dehydrogenase (NADH) activity (1); glutathione-disulfide reductase (NADPH) activity (2); protein-disulfide reductase [NAD(P)H] activity (7)
